Organism: Homo sapiens
Source: MSigDB 2026.2.Hs, GO molecular function

Members (85):
- ADCY10 (adenylate cyclase 10)
- ARFIP2 (ARF interacting protein 2)
- AUNIP (aurora kinase A and ninein interacting protein)
- CASTOR1 (cytosolic arginine sensor for mTORC1 subunit 1)
- DCTN1 (dynactin subunit 1)
- DMC1 (DNA meiotic recombinase 1)
- EFCAB9 (EF-hand calcium binding domain 9)
- EFHB (EF-hand domain family member B)
- EFHD1 (EF-hand domain family member D1)
- EFHD2 (EF-hand domain family member D2)
- EGLN2 (egl-9 family hypoxia inducible factor 2)
- ERCC6 (ERCC excision repair 6, chromatin remodeling factor)
- GCK (glucokinase)
- GCKR (glucokinase regulator)
- GCN1 (GCN1 activator of EIF2AK4)
- GLTP (glycolipid transfer protein)
- GMPPA (GDP-mannose pyrophosphorylase A)
- HDAC6 (histone deacetylase 6)
- HIF1AN (hypoxia inducible factor 1 subunit alpha inhibitor)
- ICA1 (islet cell autoantigen 1)
- ICA1L (islet cell autoantigen 1 like)
- MAP3K20 (mitogen-activated protein kinase kinase kinase 20)
- MICU1 (mitochondrial calcium uptake 1)
- MICU2 (mitochondrial calcium uptake 2)
- MICU3 (mitochondrial calcium uptake 3)
- MLH1 (mutL homolog 1)
- MLH3 (mutL homolog 3)
- MSH2 (mutS homolog 2)
- MSH3 (mutS homolog 3)
- MSH4 (mutS homolog 4)
- MSH5 (mutS homolog 5)
- MSH6 (mutS homolog 6)
- NDUFS2 (NADH:ubiquinone oxidoreductase core subunit S2)
- NLRP3 (NLR family pyrin domain containing 3)
- NOX4 (NADPH oxidase 4)
- OSBPL1A (oxysterol binding protein like 1A)
- PARK7 (Parkinsonism associated deglycase)
- PELO (pelota mRNA surveillance and ribosome rescue factor)
- PICK1 (protein interacting with PRKCA 1)
- PKD2L1 (polycystin 2 like 1, transient receptor potential cation channel)
- PMS1 (PMS1 homolog 1, mismatch repair system component)
- PMS2 (PMS1 homolog 2, mismatch repair system component)
- PMS2P1 (PMS1 homolog 2, mismatch repair system component pseudogene 1)
- PMS2P3 (PMS1 homolog 2, mismatch repair system component pseudogene 3)
- PMS2P5 (PMS1 homolog 2, mismatch repair system component pseudogene 5)
- PMS2P6 (PMS1 homolog 2, mismatch repair system component pseudogene 6)
- PYROXD1 (pyridine nucleotide-disulphide oxidoreductase domain 1)
- RAB7A (RAB7A, member RAS oncogene family)
- RAD23B (RAD23 nucleotide excision repair protein B)
- RAD51 (RAD51 recombinase)
- RAD51B (RAD51 paralog B)
- RAD51C (RAD51 paralog C)
- RAD51D (RAD51 paralog D)
- RILP (Rab interacting lysosomal protein)
- SAR1A (secretion associated Ras related GTPase 1A)
- SAR1B (secretion associated Ras related GTPase 1B)
- SCN7A (sodium voltage-gated channel alpha subunit 7)
- SIRT6 (sirtuin 6)
- SLC38A9 (solute carrier family 38 member 9)
- SLC39A4 (solute carrier family 39 member 4)
- SYT1 (synaptotagmin 1)
- SYT10 (synaptotagmin 10)
- SYT11 (synaptotagmin 11)
- SYT12 (synaptotagmin 12)
- SYT13 (synaptotagmin 13)
- SYT15 (synaptotagmin 15)
- SYT17 (synaptotagmin 17)
- SYT2 (synaptotagmin 2)
- SYT3 (synaptotagmin 3)
- SYT4 (synaptotagmin 4)
- SYT5 (synaptotagmin 5)
- SYT6 (synaptotagmin 6)
- SYT7 (synaptotagmin 7)
- SYT8 (synaptotagmin 8)
- SYT9 (synaptotagmin 9)
- TMEM63A (transmembrane protein 63A)
- TMEM63B (transmembrane protein 63B)
- TMEM63C (transmembrane protein 63C)
- TRPA1 (transient receptor potential cation channel subfamily A member 1)
- TRPV4 (transient receptor potential cation channel subfamily V member 4)
- UHRF1 (ubiquitin like with PHD and ring finger domains 1)
- XPC (XPC complex subunit, DNA damage recognition and repair factor)
- XRCC2 (X-ray repair cross complementing 2)
- XRCC3 (X-ray repair cross complementing 3)
- ZNF598 (zinc finger protein 598, E3 ubiquitin ligase)

Gene list: GOMF_MOLECULAR_SENSOR_ACTIVITY
molecular sensor activity
Exact source: GO:0140299
